clathrin adaptor complex
Candida tropicalis MYA-3404, Gene Ontology annotations

A membrane coat adaptor complex that links clathrin to a membrane.

Identifier: GO:0030131
Parent terms: is a AP-type membrane coat adaptor complex; part of clathrin coat
Aspect: cellular component
Evidence codes: IEA electronic annotation

Genes annotated directly: part of, IEA (8):
- APL4 (Apl4p)
- APM1 (Apm1p)
- APM4 (Apm4p)
- CTRG_01120 (uncharacterized protein)
- CTRG_02997 (uncharacterized protein)
- CTRG_04169 (uncharacterized protein)
- GGA2 (phosphatidylinositol 4-phosphate-binding protein)
- RET2 (coatomer subunit delta)
